Trichonephila antipodiana: curated Gene Ontology annotations
Source: UniProt-GOA
Evidence codes: IPI physical interaction

identical protein binding (molecular function, GO:0042802)
- C5H5C9 (Eggcase silk protein): enables, IPI with UniProtKB:C5H5C9 PMID:19458259
- Q1I128 (Tubuliform spidroin 1): enables, IPI with UniProtKB:Q1I128 PMID:19458259
